Set: Nifedipine
Species: Homo sapiens
Database: Harmonizome dataset HMDB Metabolites of Enzymes
Description: A dihydropyridine that has formula C17H18N2O6. (Chemical Entities of Biological Interest Ontology, CHEBI_7565)
Link: http://www.hmdb.ca/metabolites/HMDB15247
Set type: metabolite
Association: protein-metabolite associations by manual literature curation
Measurement: association by literature curation

Genes (22):
- ABCB1 (ATP binding cassette subfamily B member 1)
- ABCC2 (ATP binding cassette subfamily C member 2)
- ABCC3 (ATP binding cassette subfamily C member 3)
- CACNA1C (calcium voltage-gated channel subunit alpha1 C)
- CACNA1D (calcium voltage-gated channel subunit alpha1 D)
- CACNA1H (calcium voltage-gated channel subunit alpha1 H)
- CACNA1S (calcium voltage-gated channel subunit alpha1 S)
- CACNA2D1 (calcium voltage-gated channel auxiliary subunit alpha2delta 1)
- CACNB2 (calcium voltage-gated channel auxiliary subunit beta 2)
- CALM1 (calmodulin 1)
- CYP1A1 (cytochrome P450 family 1 subfamily A member 1)
- CYP1A2 (cytochrome P450 family 1 subfamily A member 2)
- CYP2A6 (cytochrome P450 family 2 subfamily A member 6)
- CYP2B6 (cytochrome P450 family 2 subfamily B member 6)
- CYP2C8 (cytochrome P450 family 2 subfamily C member 8)
- CYP2C9 (cytochrome P450 family 2 subfamily C member 9)
- CYP2D6 (cytochrome P450 family 2 subfamily D member 6 (gene/pseudogene))
- CYP2E1 (cytochrome P450 family 2 subfamily E member 1)
- CYP3A4 (cytochrome P450 family 3 subfamily A member 4)
- CYP3A5 (cytochrome P450 family 3 subfamily A member 5)
- CYP3A7 (cytochrome P450 family 3 subfamily A member 7)
- KCNA1 (potassium voltage-gated channel subfamily A member 1)
